# phagolysosome assembly

Organism: Caenorhabditis elegans
Source: Gene Ontology annotations
Aspect: biological process
Evidence codes: IBA biological aspect of ancestor; IMP mutant phenotype

The process that results in the fusion of a phagosome, a vesicle formed by phagocytosis, with a lysosome.

Genes annotated directly (2):
- rab-14 (Ras-related protein Rab-14): involved in, IBA
- ced-1 (Cell death abnormality protein 1): involved in, IMP PMID:18351800

Further genes annotated to more specific terms (6):
vps-18 ccz-1 lst-4 snx-6 snx-1 rab-7

Identifier: GO:0001845
Parent terms: is a lysosome organization; is a vesicle organization; is a organelle assembly; part of phagocytosis; part of phagosome maturation
Child terms with annotated genes: phagosome-lysosome fusion (5); phagolysosome assembly involved in apoptotic cell clearance (7)
